Drugs and their targets in the Therapeutic Target Database (DSigDB)
Organism: Homo sapiens

CHEMBL526685: inhibitor of GLP1R
CHEMBL503836: inhibitor of GLP1R
CHEMBL410972: inhibitor of GLP1R
CHEMBL526684: inhibitor of GLP1R
CHEMBL526893: inhibitor of GLP1R
CHEMBL499208: inhibitor of GLP1R
CHEMBL507190: inhibitor of GLP1R
Exenatide Synthetic: agonist of GLP1R; drug s of GLP1R
DNC008908: inhibitor of GLP1R
CHEMBL526730: inhibitor of GLP1R
CHEMBL505224: inhibitor of GLP1R
CHEMBL525956: inhibitor of GLP1R
CHEMBL507645: inhibitor of GLP1R
GTPL1133: agonist of GLP1R; drug s of GLP1R
Pramlintide acetate: agonist of GLP1R; drug s of GLP1R
DNC008909: inhibitor of GLP1R
CHEMBL468769: inhibitor of GLP1R
CHEMBL499930: inhibitor of GLP1R
CHEMBL499133: inhibitor of GLP1R
CHEMBL500447: inhibitor of GLP1R
CHEMBL524538: inhibitor of GLP1R
Teduglutide: drug s of GLP2R
D-serine: inhibitor of GLRA1, GRIN1
picrotin: inhibitor of GLRB
Gavestinel: antagonist of GLRB
(12E,20Z,18S)-8-hydroxyvariabilin: inhibitor of GLRB
SureCN5750612: antagonist of GLRB; drug s of GLRB
CHEMBL88588: inhibitor of GLRB
3,14-didehydroginkgolide A: inhibitor of GLRB, GLRA1
Ginkgolide A: inhibitor of GLRB, GLRA1
10-methoxy-ginkgolide C: inhibitor of GLRB, GLRA1
Ginkolide B: inhibitor of GLRB, GLRA1
Ginkgolide C: inhibitor of GLRB, GLRA1
strychnine: inhibitor of GLRB, GLRA1
Ginkgolide J: inhibitor of GLRB, GLRA1
Ginkgolide M: inhibitor of GLRB, GLRA1
3,5-Dibromo-2-(2,4-dibromophenoxy)phenol: inhibitor of GMPS
CHEMBL462942: inhibitor of GMPS
AC1L1EVQ: inhibitor of GMPS
CHEMBL464577: inhibitor of GMPS
